Gene list: GSK3B
Organism: Homo sapiens
Source: Harmonizome dataset Hub Proteins Protein-Protein Interactions
Set type: hub protein
Association: protein-hub protein associations from aggregated protein-protein interaction data
Measurement: association by data aggregation
glycogen synthase kinase 3 beta. The protein encoded by this gene is a serine-threonine kinase, belonging to the glycogen synthase kinase subfamily. It is involved in energy metabolism, neuronal cell development, and body pattern formation. Polymorphisms in this gene have been implicated in modifying risk of Parkinson disease, and studies in mice show that overexpression of this gene may be relevant to the pathogenesis of Alzheimer disease. Alternatively spliced transcript variants encoding different isoforms have been found for this gene.[provided by RefSeq, Sep 2009] (NCBI Entrez Gene Database, 2932)
Link: http://www.ncbi.nlm.nih.gov/gene/2932

Genes (682):
BRD3, PRKAR1B, SCML2, TAOK1, CASP9, CDC25A, TESK1, BMAL1, GSE1, KRT8, ARID4B, TSC2, AXIN2, LRRFIP1, POLR2B, FUS, PRKY, SPAG5, DCLK1, ABLIM2, SCAF4, SPTBN1, DAB1, NOL3, BRCA1,
MAP4K5, ADRA2A, COBL, NR3C1, NDEL1, PRICKLE3, STRIP1, HDLBP, ZBTB7A, PLCB1, MAPKAPK2, BCAM, UBTF, HSF1, PAK6, MSH6, SMN1, CCND1, DCP1A, RPS6KA1, GTF3C1, CTNNA2, SOX11, RAPH1, RBBP6,
ZBTB33, RUNX1, SART1, SNPH, MARCKS, ZMYND8, SON, YWHAZ, SNAI1, IGF2BP1, UBE2A, STAT4, RCAN1, DNM1L, MCM2, EPB41L1, CHTF18, REST, EIF4B, NBR1, NCOA3, SAFB2, PROX2, AMPH, STAT1,
TJP2, CDC25B, NCOR1, SMARCAD1, GRIN2B, HNRNPF, U2SURP, ATF4P3, RRBP1, PDX1, MDC1, PTPN7, ESRRA, TCF20, SMARCC2, SEC24B, TERF2IP, ATXN3, BRD7, STRAP, PPP1R2, YLPM1, MAP1A, NACA, HBP1,
TAF6, CALD1, NR1D1, AKAP11, SGK3, AFF1, IKBKG, PRRC2A, RAD18, CACNG2, PRKX, KCNMA1, STX7, CDKN1B, RANBP2, HSPB8, CNOT4, DDX42, FBXO4, NOTCH1, OGT, DSP, LAT, WDFY1, GLI3,
RREB1, RASSF1, PCIF1, CEP43, PRKACB, ZC3HC1, PRKCE, RAP1GAP, KCNB1, CXADR, GATAD2A, GEMIN4, DPYSL3, FOXO1, MDM2, STAT5B, AR, BCL2, APP, TAF3, MKI67, GRK2, RPAP1, PLA2G4A, CBFA2T2,
NEUROG2, UNG, KAT5, NCF1, BCL9, DOCK7, MCL1, ABCB9, YTHDC1, ASXL2, COIL, MYBL2, KCNE1, GRIN1, MAP2K1, HELZ, ZMYM3, ARFGAP1, SMARCA2, MAP4K4, KIF1B, DYNC1I1, SRSF2, PCDH1, NCAM1,
SNAPC4, UIMC1, LEF1, SMC4, ZYX, AKT2, RBM14, PPP1CA, MAPK8, NUP210, SORBS3, PSEN1, CACNB4, CLASRP, BRD2, STAT3, PHF21A, RPS6KA2, TSC1, SOS1, CDC6, GTF2IRD1, PRKAR2A, DCTN2, HDAC6,
TCEAL1, SNRNP70, CBLC, IER3, KDM5A, DUT, HELZ2, PRKCD, NOC2L, GSK3B, PITPNM1, ARHGEF11, PDLIM4, PRKAB1, PPP1R1B, CDK5, LZTS2, CREB3L1, USP20, PRKCH, SMYD2, CUX1, CDK12, SMARCC1, BLM,
MYCBP2, JPH1, SPICE1, ESR1, PLEKHA6, PLP2, ARHGEF6, DAXX, AKAP1, PTPN1, PPP1R1A, SYN1, MOBP, AKT1, EPM2A, AFDN, CCNE1, EIF2B5, CRY2, ADRB2, BICD2, NEFH, NR5A1, FIP1L1, ORC1,
TCOF1, EPN1, PPFIA1, TELO2, LIG1, SGK2, PPFIA3, EIF4ENIF1, TACC3, EHBP1, TOP2A, CEBPE, MAP1B, CREB3L3, DLGAP2, ODF2, SLCO4A1, OBI1, WRNIP1, SIN3A, PPIG, MED14, LMO7, GIGYF2, PNISR,
BIN1, PPARG, BAG3, TPPP, HDAC4, EXO1, REXO1, EMSY, CREB3, NEUROD1, ACLY, SGTA, E2F1, CASKIN1, CIC, FLNA, BCL3, SRSF5, GOLGA2, GLI2, PCDH7, CNOT12, YBX1, PCYT1B, CHRM2,
POC5, SIRT1, SRCIN1, IRF2BPL, IFNGR1, DVL1, SLC20A1, RELB, NFATC4, IMPDH2, SPIB, WTAP, EPS15L1, SRRM2, CHEK2, USP10, NUCLEOLIN, XPO6, MYLK, KDM6A, NFE2L2, IRS1, UTP20, SPEN, BUB3,
KRABD3, CCDC6, H1-5, CIITA, SUFU, AFF4, RBMX, ANKRD6, TAL1, SMN2, POGZ, BCL2L11, PDS5B, TRERF1, MAP3K11, CANX, FADD, NONO, CSNK2A1, ADCY6, DEAF1, TLK2, PALM, NPY4R, COPA,
AHNAK, PRKACG, DPYSL2, SLC9A1, MBP, PLEC, ADD1, CREB1, SF3A1, CDC27, DMTN, PAK5, RARA, LIFR, GJA1, KHDRBS1, ATF4, NEFM, SMAD4, GRM5, ANLN, PSMD1, MAP3K4, SFPQ, MAP2K5,
LBR, MAPK4, PCM1, CTNND1, MYCL, DCX, NCOR2, QPCTL, BPTF, NFATC3, ELK1, SNTA1, CHEK1, SMAD3, NSUN5, GFPT1, DYNC1LI1, SYN3, ZBTB21, CTNND2, KDM2B, SQSTM1, CAMK2D, MKNK2, GSKIP,
UBR1, ETS1, CSTF2T, NFATC2, ZFP36, AAK1, CUL3, CTTN, MGA, RELA, ARHGEF2, HNRNPDL, IGSF9B, CTNNB1, PSMA5, MN1, CDK11A, USP19, TP53BP1, KLF5, RPTOR, GABBR1, CRKL, NELFA, LMNB1,
AXIN1, BCL7C, ZBED3, MAPK8IP1, LIPE, RANBP10, FLII, POLR2A, GYS2, TNKS, ABL1, CDH1, GRSF1, RPS6KA4, JUN, BSN, PHLPP1, HTR1B, NACC1, SF1, ATXN2L, ADAM17, STMN1, TAF2, TMEM132A,
ATN1, ATXN7, SGK1, DIDO1, IFI16, MAPK3, CREB5, EIF3B, ADD2, PRKACA, GYS1, GLCCI1, RNMT, ARRB2, NFKB1, TPX2, RBL2, STMN2, RPS3, PRP4K, STUB1, CLOCK, APPL1, LPCAT1, TP53,
PPARGC1A, GJC2, NFRKB, PAXBP1, PAX3, UPF3A, DDX5, MEF2A, KCNAB2, JUNB, POP1, CDKN1A, MICALL1, ANAPC1, SNW1, EWSR1, ARHGAP12, CHD4, GRB10, NFATC1, EIF4EBP1, H1-6, ANK1, ELK3, CHAF1B,
RB1, FUBP1, DVL2, NFAT5, DLGAP1, TLE3, PTEN, AKT3, KCTD15, THOC2, PCLO, CDK13, BCR, HELB, MAPT, SMAD2, PTK2, TCF3, SREBF1, USP24, CCND2, RPA2, JMJD1C, ITSN1, RPF2,
SYAP1, AFAP1, HOMEZ, ID2, TRA2B, HSD17B4, PRKCZ, UBA1, PRKCA, PAK1IP1, MUC1, LMNA, NFIA, SSH1, RXRA, UBE2E3, GJB1, GCM1, WNT1, GTSE1, TJP1, PAPOLG, SYNPO, LRP6, FOXM1,
RPS6KB1, DDX20, BAZ2A, DVL3, CREB3L4, ISL2, SUGP2, GBF1, VHL, TAL2, ILK, NFKB2, MYC, PTTG1, AKAP8L, ZHX1, DNMT1, UNC13B, CTR9, CCNL1, NIFK, NOL4L, OPRD1, PRKCG, TERF2,
SRSF7, OTUD7B, IL16, NMT1, THRAP3, VTA1, FOSL2, BAX, CHD3, RIMS1, PRUNE1, TRAF2, PELP1, SF3B1, NPM1, RPS6KA3, CREB3L2, SRC, CAMK2G, DHX36, RBL1, PAK1, SFSWAP, MYB, GLI1,
JUND, CEBPA, NOTCH2, SORBS1, BCLAF1, PXN, ANK2, RTN4, CEBPB, MAP1S, POFUT4, PHF12, NIN, CDX2, FRAT1, MYCN, FNBP4, SRRM1, MAP4, PHC3, ZNF217, KMT2A, SLC4A10, HNRNPD, YBX3,
ADD3, DDX3X, PCYT1A, PRKCB, ARHGEF12, SRRT, NUDT11, ACIN1, MIER1, AURKA, GTF2F1, PPP4R2, SNCAIP, NCOA1, GPHN, LARP4, CCND3, IRS2, KANSL1, ARHGAP31, CACNA1E, ERCC5, PDE4B, ANAPC2, MACF1,
TPD52L2, ZMYM2, NUP214, DES, DAB2, MARCKSL1, ZNF335, ELP1, NFIC, MAP2, KLC2, MYOCD, SMAD1, CLMN, RNPS1, API5, APC, MITF, DDIT3, ARID1A, SNX33, DNM1, CABYR, CREM, HMGA1,
ZFPM1, BICD1, FRAT2, MAPK1, MARK2, DCTN1, HNRNPH2
